Disease: Metatarsus Varus
Species: Homo sapiens
Database: DisGeNET, all sources
UMLS: C4082169
Class: Anatomical Abnormality

Score 0.1 to 0.3 (41):
ATRX, KIF1A, CTBP1, DHCR7, DHCR24, SLC26A2, EP300, EZH2, FBN2, GLI3, GUSB, LETM1, LIG4, MYH8, DDR2, PEX1, PTCH1, PEX2, PEX5, SKI, TNNI2, TNNT3, SLC35A2, WHCR, NSD2,
CHST3, FIG4, TUBB3, CPLX1, RAB3GAP2, ZBTB20, B3GAT3, RAB23, FGFRL1, NSUN2, VAC14, TRPV4, PIEZO2, UBE3B, B3GALT6, SH3PXD2B
